KLHL21 (Homo sapiens): relations recorded in curated interaction databases

KLHL21 interacts with AURKB (BioGRID) [PMID 19995937]; BACH2 (BioGRID) [PMID 33961781]; CEP97 (BioGRID) [PMID 30404837]; CHUK (BioGRID) [PMID 27387502]; COPS5 (IntAct/BioGRID) [PMID 21145461]; CUL3 (IntAct/BioGRID) [PMID 19995937, 21145461, 27387502, 28514442, 30190310, 33130828 and 3 more]; CYLD (BioGRID) [PMID 36538852]; DCUN1D1 (IntAct) [PMID 21145461]; FBXL17 (IntAct) [PMID 30190310]; GLI4 (BioGRID) [PMID 33961781]; GPR17 (BioGRID) [PMID 33961781]; HOXA9 (BioGRID) [PMID 33961781]; HOXC12 (BioGRID) [PMID 33961781]; HOXC9 (BioGRID) [PMID 33961781]; HOXD10 (BioGRID) [PMID 33961781]; IKBKB (BioGRID) [PMID 27387502]; IKBKG (BioGRID) [PMID 27387502]; IPP (IntAct) [PMID 30190310]; KLC3 (IntAct/BioGRID) [PMID 32296183]; KLHL12 (IntAct) [PMID 30190310]; KLHL13 (IntAct/BioGRID) [PMID 19995937, 30190310]; KLHL14 (BioGRID) [PMID 33961781]; KLHL20 (IntAct) [PMID 30190310]; KLHL24 (IntAct) [PMID 30190310]; KLHL26 (IntAct) [PMID 30190310].
KLHL21 interacts with KLHL28 (IntAct/BioGRID) [PMID 28514442, 33961781]; KLHL29 (IntAct/BioGRID) [PMID 24778252, 28514442, 33961781]; KLHL9 (IntAct/BioGRID) [PMID 19995937, 30190310, 33961781]; MAPRE1 (BioGRID) [PMID 27641145]; NEK4 (IntAct/BioGRID) [PMID 25798074]; NUMB (BioGRID) [PMID 33961781]; PKN3 (IntAct/BioGRID) [PMID 32707033]; PLEKHG3 (BioGRID) [PMID 33961781]; PLK1 (BioGRID) [PMID 23455478]; RCL1 (BioGRID) [PMID 33961781]; RPL28 (IntAct/BioGRID) [PMID 28514442]; SP110 (BioGRID) [PMID 31753913]; TNNI2 (IntAct/BioGRID) [PMID 28514442, 33961781]; TOP3B (BioGRID) [PMID 35748872]; TPM1 (IntAct/BioGRID) [PMID 26186194, 28514442, 33961781]; VIRMA (BioGRID) [PMID 29507755]; XPA (BioGRID) [PMID 33961781]; YJU2B (BioGRID) [PMID 33961781]; ZBTB3 (BioGRID) [PMID 33961781]; ZBTB34 (BioGRID) [PMID 33961781]; ZBTB44 (IntAct/BioGRID) [PMID 26186194, 28514442]; ZNF263 (IntAct/BioGRID) [PMID 28514442, 33961781]; ZNF414 (BioGRID) [PMID 33961781]; ZNF462 (IntAct/BioGRID) [PMID 27705803]; ZNF777 (BioGRID) [PMID 33961781].
KLHL21 is in a complex with CUL3 (IntAct) [PMID 14681455, 19995937, 24959344, 27641145, 29249570, 35580799]; RBX1 (IntAct) [PMID 14681455, 19995937, 24959344, 27641145, 29249570, 35580799].